# lung smooth muscle development

Organism: Homo sapiens
Source: miEAA, miRPathDB GO Biological process mature

microRNAs (1):
hsa-miR-101-3p
